Organism: Sus scrofa
Source: Gene Ontology annotations
Aspect: molecular function
Evidence codes: IBA biological aspect of ancestor; IEA electronic annotation

Genes annotated directly (11):
- CHRNA5: contributes to, IBA | enables, IEA
- ANXA9 (annexin A9): enables, IEA
- CHRNA2: contributes to, IBA | enables, IEA
- CHRNA4: contributes to, IBA; IEA | enables, IEA
- CHRNB1: contributes to, IEA
- CHRNA1: contributes to, IBA; IEA
- CHRNA3: contributes to, IBA | enables, IEA
- CHRNB2: enables, IEA
- CHRNA7: enables, IEA
- CHRNA6: contributes to, IBA
- CHRNB3: contributes to, IBA

Further genes annotated to more specific terms (5):
CHRM1 CHRM2 CHRM3 CHRM4 CHRM5

GO term: acetylcholine receptor activity
Combining with an acetylcholine receptor ligand and transmitting the signal from one side of the membrane to the other to initiate a change in cell activity.
Identifier: GO:0015464
Parent terms: is a transmembrane signaling receptor activity; is a postsynaptic neurotransmitter receptor activity
Child terms with annotated genes: G protein-coupled acetylcholine receptor activity (5)
